Organism: Homo sapiens
Source: Gene Ontology annotations
Aspect: biological process
Evidence codes: IDA direct assay; IMP mutant phenotype

Genes annotated directly (3):
- KIF14 (kinesin family member 14): acts upstream of or within, IMP PMID:23209302
- JAM3 (junctional adhesion molecule 3): involved in, IMP (occurs in endothelial cell of umbilical vein) PMID:19461049
- PTGER4 (prostaglandin E receptor 4): involved in, IDA PMID:21681739

GO term: negative regulation of integrin activation
Any process that stops, prevents, or reduces the frequency, rate, or extent of integrin activation.
Identifier: GO:0033624
Synonyms: negative regulation of integrin complex activation
Parent terms: is a negative regulation of protein-containing complex assembly; is a regulation of integrin activation
Regulates: negatively regulates integrin activation
